Disease: Pallor of optic disc
Species: Homo sapiens
Database: DisGeNET, all sources
UMLS: C0554970
Class: Finding

Score 0.1 to 0.3 (98):
ABCA4, BBS2, ERCC8, CLCN7, CYP27A1, GNAT1, HARS1, HK1, HLA-A, IDH3B, IMPDH1, KCNC3, KCNJ13, MAK, MT-ATP6, MT-ND1, MT-ND2, MT-ND3, MVK, NDUFA1, NDUFA6, NDUFB3, NDUFB9, NDUFB10, NDUFS1,
NDUFS2, NDUFS3, NDUFV1, NDUFS4, NDUFS6, NDUFS8, NDUFV2, NFIX, PDE6A, PDE6G, PEX1, PRPS1, ATXN1, SPG7, NR2F1, TULP1, BEST1, PRPF4, ARHGEF2, LRAT, RAB28, ITM2B, MFN2, MERTK, SNRNP200,
ARHGEF18, ARL2BP, AIPL1, FLRT1, RTTN, NDUFAF3, PARS2, IFT172, CNNM4, OSTM1, NDUFAF4, TRNT1, NDUFAF1, TIMMDC1, NDUFB11, MSTO1, ACER3, FOXRED1, PACS1, NGLY1, TMEM126B, NMNAT1, ELOVL1, KLC2, NDUFAF5,
SLC52A2, ZNF408, PANK2, OPA3, NUBPL, FAM161A, TMEM126A, RTN4IP1, USP45, TUBGCP6, UBE3B, LYRM7, NDUFAF2, SLC52A3, NDUFA11, ZNF513, CFAP418, ARL13B, EYS, NDUFS7, CERKL, BLOC1S3, PRCD
